Organism: Homo sapiens
Source: Harmonizome dataset TargetScan Predicted Conserved microRNA Targets
Set type: microRNA
Association: target gene-microRNA associations predicted using conserved miRNA seed sequences
Measurement: association by computational motif search

Genes (269):
TFAP2C, EBF2, ELOVL2, NCOR2, TMEM132B, IGDCC4, BDNF, RNF186, FBXO28, TBX5, BCL2L11, CADM2, HOXA3, HCN1, ANK1, RORA, ONECUT2, ARSJ, GATA6, MAP3K7, CRLF3, FIGN, MDGA2, KLF11, HOXB3,
ZNF367, KCTD16, SOBP, ALPL, NPAS3, GRIK1, XRN1, ERI3, MAP4K4, EPHA2, PIK3CA, KLHL29, GALNT1, ZNF202, DAZAP1, DCDC2B, SMAP1, TXLNB, CYTH1, CAMK2B, BAZ1B, FNBP1L, SSX2IP, TIAM1, SPAG9,
PHF20L1, CNOT6, MAPKBP1, TMEM167B, L3MBTL3, GTF2H1, MAPRE1, TGOLN2, JARID2, TMEM170B, ARK2C, TENT4B, CEP85L, ELAVL2, E2F3, SHANK3, TMEM183BP, CELF2, EPHA5, CNNM4, RAP2A, NONO, DOCK11, CSMD1, CEP350,
ATCAY, USP25, SLC30A4, UBE2I, SDC1, CNN1, PRRT3, TMOD1, ANKFY1, FLRT2, DVL3, SERF2, BCL6, CALCR, NEDD4, ALX3, NR5A2, DORIP1, CSRNP3, IGSF1, HOXD10, PPARA, ST8SIA1, H3-3B, NCOA6,
FBXO30, BAZ2B, BACH2, TRIM2, TENM2, BRWD1, NR4A3, WDR26, USP12, FXR2, RTN4R, BCR, PEA15, NR2C2, MSR1, TBC1D22B, ANKH, CBX5, SLC23A3, SLC41A2, TRA2B, BBX, RPRD1A, CTNNBIP1, NYAP1,
TMEM183A, USB1, SIX4, ANXA7, IPO8, PDE4A, SNX4, HOXA1, RNF180, LGALSL, TPM4, ZMYND11, GPCPD1, NKTR, MCMBP, PTP4A2, NUP50, TBL1X, CRK, ZFAND5, DPF2, ARIH2, SERPINE1, CAMK2G, KLC2,
JCAD, INHBB, CLCN5, E2F7, LRRFIP1, SCARB2, ADGRL1, HAS3, GATAD2A, TRIM66, AGPAT3, BICD2, MIEF1, ACTG1, FBF1, CASK, ANK3, SLC6A15, RIMS2, GRIN3A, KL, SRSF1, POLR2J3, LRRC8B, GOLGA3,
RASL10B, FAM76A, UBXN7, ZNF608, MBLAC2, KLHDC10, DIRAS2, EPHA10, LANCL1, CHL1, SMCR8, STARD13, AAK1, MOB3B, AP4E1, CELF6, ST6GALNAC6, CREB1, MTF2, MYT1L, LHFPL4, GABRB2, ELAVL3, ARHGEF12, CCDC71L,
EPHA8, KCTD17, SMAD2, RHOBTB2, SMURF1, NFAT5, ARRDC3, FRS2, RBMS3, WWC2, DLGAP2, VASH1, PDE7A, KIAA1549, WAPL, NACC1, TNRC6B, TET2, ARNT, BCL2L2, INSYN2A, INO80D, ZDHHC21, CHST3, TMEM121B,
SSPN, LCOR, PISD, TMEM260, WNK3, IFFO2, KCNA6, HDAC4, USP46, SFMBT2, MTF1, CDK6, MTSS2, PALM2AKAP2, ITGB8, DHDDS, SLC25A1, SPTY2D1, FOSL2, BEND3, MLLT6, BRWD3, STRN, PPARGC1B, NFIX,
MTMR3, ESRRG, NUFIP2, RLIM, CTDSPL, PRTG, BTRC, MYCBP, MED1, NAV1, PURB, ANKRD12, FLT1, SUSD6, MAP3K2, SHISA7, LIN28A, ZBTB43, NFASC

Gene set: hsa-miR-10a
microRNA 10a. microRNAs (miRNAs) are short (20-24 nt) non-coding RNAs that are involved in post-transcriptional regulation of gene expression in multicellular organisms by affecting both the stability and translation of mRNAs. miRNAs are transcribed by RNA polymerase II as part of capped and polyadenylated primary transcripts (pri-miRNAs) that can be either protein-coding or non-coding. The primary transcript is cleaved by the Drosha ribonuclease III enzyme to produce an approximately 70-nt stem-loop precursor miRNA (pre-miRNA), which is further cleaved by the cytoplasmic Dicer ribonuclease to generate the mature miRNA and antisense miRNA star (miRNA*) products. The mature miRNA is incorporated into a RNA-induced silencing complex (RISC), which recognizes target mRNAs through imperfect base pairing with the miRNA and most commonly results in translational inhibition or destabilization of the target mRNA. The RefSeq represents the predicted microRNA stem-loop. [provided by RefSeq, Sep 2009] (NCBI Entrez Gene Database, 406902)
Link: http://www.targetscan.org/cgi-bin/targetscan/vert_70/targetscan.cgi?mirg=hsa-miR-10a
